Organism: Homo sapiens
Source: Harmonizome dataset PFOCR Pathway Figure Associations 2023
Set type: pathway

Genes (7):
- ATF3 (activating transcription factor 3)
- BDNF (brain derived neurotrophic factor)
- GAB1 (GRB2 associated binding protein 1)
- GRB2 (growth factor receptor bound protein 2)
- MAPK10 (mitogen-activated protein kinase 10)
- NGF (nerve growth factor)
- PDK1 (pyruvate dehydrogenase kinase 1)

Gene set: PMC3164671__F5
Genome-Wide Identification of Bcl11b Gene Targets Reveals Role in Brain-Derived Neurotrophic Factor Signaling (Pathway Figure Optical Character Recognition, )
Study: PMC3164671
Link: https://pfocr.wikipathways.org/figures/PMC3164671__F5.html
